Disease: Respiratory Tract Diseases
Species: Homo sapiens
Database: DisGeNET, all sources
UMLS: C0035242
Class: Disease or Syndrome

Score 0.3 or more (6):
- TNF (tumor necrosis factor)
- ALB (albumin)
- IFNG (interferon gamma)
- DAPK1 (death associated protein kinase 1)
- ACE (angiotensin I converting enzyme)
- PEPD (peptidase D)

Score 0.1 to 0.3 (78):
- GLB1 (galactosidase beta 1)
- ITK (IL2 inducible T cell kinase)
- ACO2 (aconitase 2)
- ADORA1 (adenosine A1 receptor)
- RERE (arginine-glutamic acid dipeptide repeats)
- BCL3 (BCL3 transcription coactivator)
- ZFP36L1 (ZFP36 like 1 zinc finger CCCH-type)
- MYRF (myelin regulatory factor)
- TMEM258 (transmembrane protein 258)
- RUNX1 (RUNX family transcription factor 1)
- CD247 (CD247 molecule)
- CYP1B1 (cytochrome P450 family 1 subfamily B member 1)
- FLG (filaggrin)
- GATA3 (GATA binding protein 3)
- GJA1 (gap junction protein alpha 1)
- GNA15 (G protein subunit alpha 15)
- FOXA3 (forkhead box A3)
- IL2RA (interleukin 2 receptor subunit alpha)
- IL4R (interleukin 4 receptor)
- IL6R (interleukin 6 receptor)
- IL7R (interleukin 7 receptor)
- ITPKA (inositol-trisphosphate 3-kinase A)
- ITPKB (inositol-trisphosphate 3-kinase B)
- LPP (LIM domain containing preferred translocation partner in lipoma)
- SMAD3 (SMAD family member 3)
- PEX14 (peroxisomal biogenesis factor 14)
- PTPRC (protein tyrosine phosphatase receptor type C)
- RAD51B (RAD51 paralog B)
- RORA (RAR related orphan receptor A)
- STAT6 (signal transducer and activator of transcription 6)
- SUOX (sulfite oxidase)
- TFRC (transferrin receptor)
- TGFBR1 (transforming growth factor beta receptor 1)
- TIMP2 (TIMP metallopeptidase inhibitor 2)
- TLR1 (toll like receptor 1)
- TSPAN8 (tetraspanin 8)
- IL18R1 (interleukin 18 receptor 1)
- IL33R (interleukin 33 receptor)
- DCAF1 (DDB1 and CUL4 associated factor 1)
- PLXNC1 (plexin C1)
- IRAG1 (inositol 1,4,5-triphosphate receptor associated 1)
- ZNF652 (zinc finger protein 652)
- SEPTIN8 (septin 8)
- CLEC16A (C-type lectin domain containing 16A)
- TNFAIP8 (TNF alpha induced protein 8)
- RTEL1 (regulator of telomere elongation helicase 1)
- OTULINL (OTU deubiquitinase with linear linkage specificity like)
- AHI1 (Abelson helper integration site 1)
- GSDMB (gasdermin B)
- ADAMTSL3 (ADAMTS like 3)
- CYP20A1 (cytochrome P450 family 20 subfamily A member 1)
- COG6 (component of oligomeric golgi complex 6)
- RIC1 (RIC1 partner of RAB6A GEF complex)
- BACH2 (BACH transcriptional regulator 2)
- EEFSEC (eukaryotic elongation factor, selenocysteine-tRNA specific)
- IQCH (IQ motif containing H)
- TBL1XR1 (TBL1X/Y related 1)
- PRR5L (proline rich 5 like)
- ERMP1 (endoplasmic reticulum metallopeptidase 1)
- TSPAN14 (tetraspanin 14)
- SHARPIN (SHANK associated RH domain interactor)
- CARD11 (caspase recruitment domain family member 11)
- SPATA32 (spermatogenesis associated 32)
- JAZF1 (JAZF zinc finger 1)
- NPNT (nephronectin)
- COPD (Pulmonary disease, chronic obstructive, severe early-onset)
- UBAC2 (UBA domain containing 2)
- CCDST (cervical cancer associated DHX9 suppressive transcript)
- LINC00299 (long independently transcribed non-coding RNA 299)
- CASC15 (cancer susceptibility 15)
- PRKCQ-AS1 (PRKCQ antisense RNA 1)
- CARINH (colitis associated IRF1 antisense regulator of intestinal homeostasis)
- D2HGDH (D-2-hydroxyglutarate dehydrogenase)
- MAP3K14-AS1 (MAP3K14 antisense RNA 1)
- RTEL1-TNFRSF6B (RTEL1-TNFRSF6B readthrough (NMD candidate))
- CEP295NL (CEP295 N-terminal like)
- TH2LCRR (T helper type 2 locus control region associated RNA)
- LINC01063 (long independently transcribed non-coding RNA 1063)

Score below 0.1, mostly text-mined (114):
SARS1, SARS2, IL13, SERPINA1, IL4, CXCL8, MUC5AC, SFTPB, ABCA3, CD14, CFTR, F2RL1, MUC1, PIK3CD, NKX2-1, ADA, ALOX5, ATR, BACH1, BPI, RUNX2, CTBP2, DHCR24, SLC29A1, EPHX1,
MS4A2, FCN2, FLNA, FUT3, GABPA, GAPDH, GC, NR3C1, GSTM1, GSTT1, HLA-DPB1, HP, IFNA1, IFNA13, IL1A, IL1B, IL1RN, IL5, IL10, ITGAL, ITGAM, ITGB2, KIT, LTC4S, MBL2,
KMT2A, MMP1, MT-ATP6, MT-CO1, MT-CO2, MUC2, NDUFS4, NFE2L2, PDCD1, POLA1, MAPK8, TAS2R38, PTGS1, PTGS2, CCL5, SFTPC, SFTPD, SLC22A3, SMO, THBS1, TLR3, TXN, TXNRD1, TRIM26, FZD4,
TNFSF11, DNAH11, PHOX2B, CD163, LRRN2, POSTN, CYSLTR1, LPAR3, CHIA, SGSM3, MBL3P, DCTN4, CWC15, UGT1A1, ANO1, PBRM1, CHDH, CYSLTR2, TRPV4, LGR6, DCTN5, TSLP, BATF2, MRGPRX3, MRGPRX4,
SLCO6A1, GPR151, OXER1, LCA5, GPRC6A, TMEM196, MRGPRX1, GSTK1, VN1R17P, GPR166P, SFTPA1, MUC5B, SFTPA2, MTCO2P12
